Phenotype: Diminished circulating hyaluronidase activity
Species: Homo sapiens
Database: Human Phenotype Ontology gene annotations
Description: The activity or concentration of hyaluronidase in the blood circulation is below the lower limit of normal.
Identifier: HP:6000969
Parent terms: is a Abnormal circulating enzyme concentration or activity

Genes with this phenotype in their diseases (1):
- HYAL1 (hyaluronidase 1): mucopolysaccharidosis type 9 (OMIM:601492, 1/1)
